Compound: FELODIPINE
Species: Homo sapiens
Database: Probes & Drugs

Targets (49):
- ABCB1 (ATP binding cassette subfamily B member 1): cellular pActivity 4.54
- ABCB11 (ATP binding cassette subfamily B member 11): cellular pActivity 4.16
- ADORA3 (adenosine A3 receptor): biochemical pActivity 5.1; cellular pActivity 6.1
- ADRA1A (adrenoceptor alpha 1A): biochemical pActivity 4.89
- ADRB3 (adrenoceptor beta 3): biochemical pActivity 4.98
- AGTR1 (angiotensin II receptor type 1): biochemical pActivity 4.26
- AURKB (aurora kinase B): biochemical pActivity 5.94
- BLM (BLM RecQ like helicase): biochemical pActivity 4.6
- CACNA1C (calcium voltage-gated channel subunit alpha1 C): inhibitor; biochemical pActivity 7.69
- CACNA1D (calcium voltage-gated channel subunit alpha1 D): blocker; drug target
- CACNA1F (calcium voltage-gated channel subunit alpha1 F): blocker; drug target
- CACNA1H (calcium voltage-gated channel subunit alpha1 H): inhibitor
- CACNA1S (calcium voltage-gated channel subunit alpha1 S): blocker; drug target
- CACNA2D1 (calcium voltage-gated channel auxiliary subunit alpha2delta 1): inhibitor
- CACNA2D2 (calcium voltage-gated channel auxiliary subunit alpha2delta 2): inhibitor
- CACNB2 (calcium voltage-gated channel auxiliary subunit beta 2): inhibitor
- CALM1 (calmodulin 1): other
- CALM2 (calmodulin 2): other
- CALM3 (calmodulin 3): other
- CFTR (CF transmembrane conductance regulator): potentiator; biochemical pActivity 7.05
- CNR1 (cannabinoid receptor 1): biochemical pActivity 4.87
- CYP2C9 (cytochrome P450 family 2 subfamily C member 9): cellular pActivity 5.34
- GMNN (geminin DNA replication inhibitor): biochemical pActivity 4.95
- KDM4E (lysine demethylase 4E): biochemical pActivity 4.45
- LMNA (lamin A/C): biochemical pActivity 4.58
- MAPT (microtubule associated protein tau): biochemical pActivity 4.85
- MTOR (mechanistic target of rapamycin kinase): cellular pActivity 4.68
- NFO: biochemical pActivity 4.7
- NPSR1 (neuropeptide S receptor 1): biochemical pActivity 4.9
- NR1H4 (nuclear receptor subfamily 1 group H member 4): biochemical pActivity 5.3
- NR1I2 (nuclear receptor subfamily 1 group I member 2): biochemical pActivity 5.15; cellular pActivity 5.56
- NR3C1 (nuclear receptor subfamily 3 group C member 1): biochemical pActivity 5.0
- NR3C2 (nuclear receptor subfamily 3 group C member 2): antagonist; drug target
- OPRK1 (opioid receptor kappa 1): biochemical pActivity 5.05
- PDE1A (phosphodiesterase 1A): inhibitor
- PDE1B (phosphodiesterase 1B): inhibitor
- PDE4D (phosphodiesterase 4D): biochemical pActivity 5.5
- PGR (progesterone receptor): biochemical pActivity 5.58
- PMP22 (peripheral myelin protein 22): biochemical pActivity 4.62
- PTPN11 (protein tyrosine phosphatase non-receptor type 11): biochemical pActivity 4.25
- SCN1A (sodium voltage-gated channel alpha subunit 1): biochemical pActivity 4.43
- SCN2A (sodium voltage-gated channel alpha subunit 2): biochemical pActivity 4.43
- SCN3A (sodium voltage-gated channel alpha subunit 3): biochemical pActivity 4.43
- SCN5A (sodium voltage-gated channel alpha subunit 5): cellular pActivity 5.6
- SLC29A1 (solute carrier family 29 member 1 (Augustine blood group)): biochemical pActivity 4.55
- SLC6A3 (solute carrier family 6 member 3): biochemical pActivity 4.88
- TBXA2R (thromboxane A2 receptor): biochemical pActivity 5.08
- TNNC1 (troponin C1, slow skeletal and cardiac type): other
- TNNC2 (troponin C2, fast skeletal type): other
